Organism: Mus musculus
Source: miEAA, NPInter mature

microRNAs (36):
- mmu-miR-10a-5p
- mmu-miR-129-2-3p
- mmu-miR-133b-3p
- mmu-miR-133c
- mmu-miR-141-3p
- mmu-miR-147-3p
- mmu-miR-188-5p
- mmu-miR-193a-3p
- mmu-miR-193b-3p
- mmu-miR-200a-3p
- mmu-miR-204-5p
- mmu-miR-205-5p
- mmu-miR-210-3p
- mmu-miR-211-5p
- mmu-miR-299a-5p
- mmu-miR-299b-3p
- mmu-miR-339-5p
- mmu-miR-344d-3p
- mmu-miR-344e-3p
- mmu-miR-351-5p
- mmu-miR-369-3p
- mmu-miR-410-3p
- mmu-miR-425-5p
- mmu-miR-452-3p
- mmu-miR-486a-5p
- mmu-miR-543-3p
- mmu-miR-6367
- mmu-miR-6394
- mmu-miR-670-3p
- mmu-miR-7061-3p
- mmu-miR-708-5p
- mmu-miR-7220-3p
- mmu-miR-7670-3p
- mmu-miR-7a-5p
- mmu-miR-7b-5p
- mmu-miR-874-3p

microRNA set: NONMMUG022690
